secretory granule membrane
Xenopus tropicalis, Gene Ontology annotations

The lipid bilayer surrounding a secretory granule.

Identifier: GO:0030667
Parent terms: is a cytoplasmic vesicle membrane; is a bounding membrane of organelle; part of secretory granule
Child terms with annotated genes: chromaffin granule membrane (9); zymogen granule membrane (6)
Aspect: cellular component
Evidence codes: IBA biological aspect of ancestor; IEA electronic annotation; ISS sequence or structural similarity

Genes annotated directly (5):
- LOC100127766 (uncharacterized LOC100127766): located in, IEA
- slc30a5 (solute carrier family 30 (zinc transporter), member 5): located in, ISS
- slc30a8 (solute carrier family 30 (zinc transporter), member 8): located in, ISS
- sycn (syncollin): located in, IEA
- sycn.3 (syncollin gene 3): located in, IEA

Genes annotated directly: is active in, IBA (8):
- dbh (dopamine beta-hydroxylase (dopamine beta-monooxygenase))
- ica1 (islet cell autoantigen 1)
- itpr1 (inositol 1,4,5-trisphosphate receptor type 1)
- itpr2 (inositol 1,4,5-trisphosphate receptor, type 2)
- itpr3 (inositol 1,4,5-trisphosphate receptor, type 3)
- LOC105945848
- moxd1 (monooxygenase, DBH-like 1)
- scg3 (secretogranin III)

Further genes annotated to more specific terms (12):
- slc30a2 (solute carrier family 30 member 2)
- anxa4 (annexin A4)
- syt5 (synaptotagmin 5)
- dnajc5 (DnaJ heat shock protein family (Hsp40) member C5)
- slc17a9 (solute carrier family 17 member 9)
- pnlip (pancreatic lipase)
- syt2 (synaptotagmin 2)
- syt8 (synaptotagmin 8)
- cyb561 (cytochrome b561)
- LOC100486017 (pancreatic triacylglycerol lipase)
- syt1 (synaptotagmin 1)
- atp8a1 (ATPase, aminophospholipid transporter (APLT), class I, type 8A, member 1)
